wing basal cell 1
Drosophila melanogaster, FlyBase phenotype annotations (phenotypic class, or the anatomical structure affected)

Genes whose perturbation gives this phenotype (1):
- Vang (Van Gogh): Vang<Tbs42> PMID:9725839; Vang<A3> PMID:9725839; Vang<4041> PMID:9725839; 4 more
